GO term: regulation of cytoplasmic translation
Species: Macaca mulatta
Database: Gene Ontology annotations
Description: Any process that modulates the frequency, rate or extent of cytoplasmic translation.
Identifier: GO:2000765
Parent terms: is a regulation of translation
Regulates: regulates cytoplasmic translation
Child terms with annotated genes: regulation of cytoplasmic translational initiation (7); negative regulation of cytoplasmic translation (13); positive regulation of cytoplasmic translation (14)
Aspect: biological process
Evidence codes: IEA electronic annotation

Genes annotated directly: involved in, IEA (4):
DHX9, PRRC2A, PRRC2B, PRRC2C

Further genes annotated to more specific terms (32):
AKT2, ALKBH3, CNBP, CPEB1, CPEB2, CPEB3, CPEB4, CSDE1, DAP, DAPL1, DHX36, EIF2AK2, HHEX, HNRNPD, HNRNPU, IGF2BP1, METTL3, NCK1, NMNAT2, NPM1, PABPC1, PAIP1, PARP16, PIWIL2, PKP1,
RBM24, SERBP1, SH3BGRL, SYNCRIP, UNK, YTHDF2, ZCCHC13
